# prostanoid biosynthetic process

Organism: Gallus gallus
Source: Gene Ontology annotations
Aspect: biological process
Evidence codes: IEA electronic annotation

The chemical reactions and pathways resulting in the formation of prostanoids, any compound based on or derived from the prostanoate structure.

Genes annotated directly (1):
- PTGS1 (prostaglandin-endoperoxide synthase 1 (prostaglandin G/H synthase and cyclooxygenase)): involved in, IEA

Further genes annotated to more specific terms (9):
CD74 MIF TBXAS1 PTGES3 PLA2G4A PLA2G10 PTGES2 PTGS2 DAGLB

Identifier: GO:0046457
Synonyms: prostanoid anabolism; prostanoid biosynthesis; prostanoid formation; prostanoid synthesis
Parent terms: is a unsaturated fatty acid biosynthetic process; is a prostanoid metabolic process; is a icosanoid biosynthetic process
Child terms with annotated genes: prostaglandin biosynthetic process (10)
